Gene list: 19749795-SuppTable3
Species: Homo sapiens
Database: Harmonizome dataset GeneSigDB Published Gene Signatures
Study: PMID:19749795
Link: http://genesigdb.org/genesigdb/signaturedetail.jsp?signatureId=19749795-SuppTable3
Set type: PubMedID
Association: gene-PubMedID associations by PubMedID of publication reporting gene signature
Measurement: association by data aggregation

Genes (25):
- ITGAE (integrin subunit alpha E)
- CCK (cholecystokinin)
- TK1 (thymidine kinase 1)
- RFLNB (refilin B)
- DHFR (dihydrofolate reductase)
- TFDP1 (transcription factor Dp-1)
- BIRC5 (baculoviral IAP repeat containing 5)
- QPCT (glutaminyl-peptide cyclotransferase)
- UBE2J1 (ubiquitin conjugating enzyme E2 J1)
- SDC1 (syndecan 1)
- ITM2C (integral membrane protein 2C)
- CD28 (CD28 molecule)
- MLEC (malectin)
- MYBL2 (MYB proto-oncogene like 2)
- CYP26A1 (cytochrome P450 family 26 subfamily A member 1)
- MYRFL (myelin regulatory factor like)
- PLP2 (proteolipid protein 2)
- E2F2 (E2F transcription factor 2)
- GLG1 (golgi glycoprotein 1)
- UHRF1 (ubiquitin like with PHD and ring finger domains 1)
- NMU (neuromedin U)
- S100A4 (S100 calcium binding protein A4)
- H4C3 (H4 clustered histone 3)
- ATL3 (atlastin GTPase 3)
- PRR11 (proline rich 11)
